Ezetimibe
Homo sapiens, Harmonizome dataset DrugBank Drug Targets

A beta-lactam that is azetidin-2-one which is substituted at 1, 3, and 4 by p-fluorophenyl, 3-(p-fluorophenyl)-3-hydroxypropyl, and 4-hydroxyphenyl groups, respectively (the 3R,3'S,4S enantiomer). (Chemical Entities of Biological Interest Ontology, CHEBI_49040)

Link: http://www.drugbank.ca/drugs/DB00973
Set type: drug
Association: protein-drug associations by manual literature curation
Measurement: association by literature curation

Genes (13):
ABCC2, SLCO1B1, UGT2B7, UGT1A1, ABCG8, ABCG5, ABCC3, UGT1A3, ANPEP, SOAT1, ABCG2, NPC1L1, UGT2B15
